Disease: congenital generalized lipodystrophy type 4
Species: Mus musculus
Database: Alliance of Genome Resources disease annotations
Description: A congenital generalized lipodystrophy that has material basis in an autosomal recessive mutation of CAVIN1 on chromosome 17q21.2.
Identifier: DOID:0111138
Synonyms: Berardinelli-Seip congenital lipodystrophy type 4, with muscular dystrophy; BSCL4; CGL4; GCL4; generalised congenital lipodystrophy type 4; generalised congenital lipodystrophy with myopathy
Parent terms: is a congenital generalized lipodystrophy
Evidence codes: IEA electronic annotation; TAS traceable author statement

Associated genes (1):
- Cavin1 (caveolae associated 1): implicated via orthology, IEA based on CAVIN1 (Hsa) | implicated, TAS (Cavin1<tm1Pfp>) PMID:19546242
